Gene list: vacuole organization
Species: Homo sapiens
Database: Harmonizome dataset GO Biological Process Annotations 2015
Description: A process that is carried out at the cellular level which results in the assembly, arrangement of constituent parts, or disassembly of a vacuole. (Gene Ontology, GO_0007033)
Link: http://amigo.geneontology.org/amigo/term/GO:0007033
Set type: biological process

Genes (88):
NAGLU, MAP1LC3B2, IDUA, ULK3, UBXN2A, PACS2, ATG13, SNAPIN, HPS1, GABARAP, CLN8, ATG4A, PSEN1, MAN2A1, ATG9A, CLN3, HOOK1, BECN1, RAB1A, EMC6, ATG9B, ATG3, MBTPS1, ATG2A, PIK3C3,
FIG4, FHIP1B, CORO1A, ULK1, LYST, ARSB, CHMP5, ATG101, ATG2B, EPG5, TPP1, RAB23, NDP, MAP1LC3A, GAA, TRAPPC8, ATG16L2, MAP1LC3B, HEXB, RB1CC1, P2RX7, MYO7A, ACP2, GABARAPL1, WIPI2,
CLVS1, ATG14, HOOK2, RAB14, VPS41, WDR45, ATG4B, VPS18, HOOK3, LAMTOR1, ZKSCAN3, RBSN, UBXN2B, ATG4C, SRPX, AKTIP, VPS4A, TFEB, TP53INP2, ATG4D, ATG5, NSFL1C, WIPI1, ATG16L1, VPS4B,
MFSD8, WDR45B, ULK2, LIX1L, GABARAPL2, ABCA1, TP53INP1, NAGPA, ATG12, MAP1LC3C, GNPTAB, CLVS2, HPS4
